Organism: Homo sapiens
Source: Enrichr library GeDiPNet 2023
Set type: genes associated with a disease
Resource: http://gedipnet.bicnirrh.res.in/

Genes (9):
- MKKS (MKKS centrosomal shuttling protein)
- GNAT2 (G protein subunit alpha transducin 2)
- PDE6C (phosphodiesterase 6C)
- PRPH2 (peripherin 2)
- CACNA1F (calcium voltage-gated channel subunit alpha1 F)
- CNGB3 (cyclic nucleotide gated channel subunit beta 3)
- ABCA4 (ATP binding cassette subfamily A member 4)
- GUCA1A (guanylate cyclase activator 1A)
- KCNV2 (potassium voltage-gated channel modifier subfamily V member 2)

Gene list: Progressive Cone Dystrophy
